# Glycosphingolipid metabolism

Organism: Homo sapiens
Source: EHMN, ConsensusPathDB

Genes (69):
ACER1, ACER2, ARCN1, ASAH1, ASAH2, B4GALT6, CERT1, COPA, COPB1, COPB2, COPE, COPG1, COPG2, ENPP7, GAL3ST1, GALC, GBA1, GLA, GLB1, GLB1L, GLTP, KDSR, KMT2E, LCT, NEU1,
NEU3, NEU4, NUP107, NUP133, NUP153, NUP155, NUP160, NUP188, NUP205, NUP210, NUP210L, NUP214, NUP35, NUP37, NUP42, NUP43, NUP50, NUP54, NUP58, NUP62, NUP62CL, NUP85, NUP88, NUP93, NUP98,
PLPP1, PLPP3, RANBP2, SGMS1, SGPL1, SLC16A12, SLC16A13, SLC16A9, SMPD1, SMPD2, SMPD3, SMPD4, SPHK1, SPHK2, SPTLC1, SPTLC2, ST8SIA1, UGCG, UGT8
